Organism: Drosophila melanogaster
Source: FlyBase phenotype annotations (phenotypic class, or the anatomical structure affected)
Aspect: phenotypic class

Genes whose perturbation gives this phenotype (256):
- Acbp6: Acbp6<Δ1> (adult stage, semidominant, conditional) PMID:37989752
- AGO2: AGO2<414> (adult stage) PMID:41144510
- ais: ais<167> (third instar larval stage) PMID:35628496; ais<141> (second instar larval stage) PMID:35628496
- Ankle2: Ankle2<A> (larval stage, somatic clone) PMID:25259927
- aos: aos<257> (larval stage) PMID:8834476
- ArgRS-m: ArgRS-m<JV219> (larval stage) PMID:16849596; ArgRS-m<JV83> (larval stage) PMID:16849596; ArgRS-m<JR247> (larval stage) PMID:16849596; 6 more
- ari-2: ari-2<07768> (somatic clone) PMID:12818174
- AspRS: AspRS<k05411> (larval stage) PMID:10225996; AspRS<k05408> (larval stage) PMID:10225996
- ato: ato<3> (larval stage, somatic clone) PMID:11257224; ato<1> (embryonic stage) PMID:7635049
- ATPsynD: ATPsynD<JR92> (larval stage) PMID:16849596; ATPsynD<JR238> (larval stage) PMID:16849596; ATPsynD<JV115> (larval stage) PMID:16849596
- aurA: aurA<8839> (third instar larval stage) PMID:35377889
- aurB: aurB<L27> (larval stage, recessive, somatic clone) PMID:30298781; aurB<L27> (adult stage, recessive, somatic clone) PMID:30298781
- babo: babo<32> (larval stage) PMID:9887103
- baf (barrier to autointegration factor): baf<1> (larval stage) PMID:12902403
- ball (ballchen): ball<E60> (third instar larval stage) PMID:25501812; ball<E107> (third instar larval stage) PMID:25501812; ball<E107> (third instar larval stage) PMID:16301329; 1 more
- BHD: BHD<null> (larval stage) PMID:23799055
- blw: blw<k04409> (larval stage) PMID:10225996
- bonsai: bonsai<k08322> (larval stage) PMID:10225996
- borr: borr<unspecified> (embryonic stage) PMID:16224046
- btl: btl<KR.hs> (third instar larval stage) PMID:12194851
- bun: bun<M15> (P-stage) PMID:19328837
- Caf1-180 (Chromatin assembly factor 1, p180 subunit): Caf1-180<3> (larval stage) PMID:19066929
- cbt: cbt<EP2237E1> (larval stage, conditional) PMID:20813047
- Ccdc56 (Coiled-coil domain containing 56): Ccdc56<D11> (third instar larval stage) PMID:22610097
- Cchl: Cchl<JV56> (larval stage) PMID:16849596; Cchl<JR214> (larval stage) PMID:16849596; Cchl<JV193> (larval stage) PMID:16849596; 1 more
- Cdc7: Cdc7<G0148> (somatic clone) PMID:25451925
- Cdk1: Cdk1<A171T> (oogenesis, oogenesis) PMID:9450931; Cdk1<as2> (larval stage) PMID:38869055; Cdk1<E1-24> (pupal stage, temperature conditional) PMID:9342048
- Cdk7: Cdk7<ts> (oogenesis, oogenesis); Cdk7<P140S> (larval stage) PMID:17986012
- chb: chb<6> (oogenesis, oogenesis) PMID:12538517
- Chchd3: Chchd3<D1> (somatic clone) PMID:27317679
- chic: chic<37> PMID:7600952; chic<37> (spermatogenesis) PMID:8756289
- chico: chico<1> (adult stage) PMID:20976250; chico<1> (oogenesis, oogenesis) PMID:11180967
- chif: chif<ETBE3> (somatic clone) PMID:25451925
- ci: ci<94> (larval stage, somatic clone) PMID:15809036
- cnk: cnk<sag32-3> (third instar larval stage) PMID:10906455; cnk<sag13L> (third instar larval stage) PMID:10906455
- cno: cno<R2> (third instar larval stage) PMID:28619817
- Coq2 (Coenzyme Q biosynthesis protein 2): Coq2<JV259> (larval stage) PMID:16849596; Coq2<JP768> (larval stage) PMID:16849596
- cos: cos<H29> (larval stage, somatic clone) PMID:22677792
- COX5A: COX5A<tend> (larval stage) PMID:20176921; COX5A<JP785> (larval stage) PMID:16849596; COX5A<tend> (larval stage, somatic clone) PMID:16326395; 1 more
- crol: crol<k05205> (third instar larval stage) PMID:18614577
- CSN4 (COP9 signalosome subunit 4): CSN4<N> (adult stage, female, germline clone) PMID:25119050; CSN4<k08018> (adult stage, female, germline clone) PMID:25119050
- CSN5: CSN5<N> (adult stage, female, germline clone) PMID:25119050
- Cul4: Cul4<G1-3> (somatic clone) PMID:19531585; Cul4<G1-3> (larval stage) PMID:31170139; Cul4<JJ11> (larval stage) PMID:31170139; 2 more
- CycA: CycA<C8LR1> (somatic clone, third instar larval stage) PMID:28829944; CycA<3> (embryonic stage) PMID:8428595; CycA<C8LR1> (embryonic stage) PMID:15203007; 2 more
- CycE (Cyclin E): CycE<JP> PMID:15454540; CycE<AR95> (embryonic stage) PMID:8156587; CycE<JP> (larval stage); 2 more
- da: da<10> (somatic clone, third instar larval stage) PMID:8873754
- Dad1: Dad1<k12914> (somatic clone, third instar larval stage) PMID:27693235
- dap: dap<4> PMID:15829522
- Dcr-1: Dcr-1<Q1147X> (germline clone, oogenesis) PMID:15944714; Dcr-1<Q1948X> (germline clone, oogenesis) PMID:15944714; Dcr-1<Q1147X> (germline clone, nutrition conditional) PMID:19336466
- Dg: Dg<O86> (larval stage, somatic clone) PMID:25232965; Dg<O86> (larval stage) PMID:25232965
- dia: dia<1> (spermatogenesis) PMID:8756289
- did: did<1> (larval stage) PMID:2498166
- dind: dind<Δ66> (adult stage, somatic clone) PMID:35115400; dind<Δ9> (adult stage, somatic clone) PMID:35437864; dind<Δ9> (adult stage, somatic clone) PMID:35115400
- Dll: Dll<17> (larval stage, somatic clone) PMID:9303541
- Dna2: Dna2<lS> (larval stage) PMID:2498166
- Dp: Dp<49Fk-1> (embryonic cycle 13) PMID:9418862
- dpa: dpa<1> (third instar larval stage) PMID:7489728
- dpp: dpp<d6> (third instar larval stage) PMID:8062386; dpp<H46> (embryonic stage) PMID:11231061
- Dr: Dr<lacZ-Δ89> (embryonic cycle 12) PMID:9272951
- Dref: Dref<CR3.UAS> (larval stage) PMID:9862973; Dref<CR2.UAS> (larval stage) PMID:9862973; Dref<CR1.UAS> (larval stage) PMID:9862973
- drpr: drpr<Δ5> (spermatogenesis) PMID:35714186
- dsl: dsl<m137> (larval stage) PMID:6813163; dsl<k43> (larval stage) PMID:6813163; dsl<3> (larval stage) PMID:2498166; 3 more
- Dsor1: Dsor1<Gp158> (larval stage, somatic clone) PMID:10511556; Dsor1<r1> (embryonic stage, somatic clone) PMID:8381718; Dsor1<r2> (embryonic stage, somatic clone) PMID:8381718; 1 more
- dup: dup<unspecified> (embryonic stage, maternal effect) PMID:12699620; dup<a1> (embryonic stage, maternal effect) PMID:17185321; dup<a1> (embryonic stage) PMID:22722696; 1 more
- E(z): E(z)<5> (larval stage) PMID:2498166
- eff: eff<8> (somatic clone) PMID:12818174
- Egfr: Egfr<f2> (embryonic stage) PMID:9637680; Egfr<f11> (larval stage, somatic clone) PMID:8404527; Egfr<f24> (larval stage, somatic clone) PMID:11257224
- egr: egr<MI10790> (embryonic stage 13, conditional) PMID:34233183
- eIF4A: eIF4A<1006> (larval stage) PMID:10225996; eIF4A<02439> (larval stage) PMID:10225996; eIF4A<k14610> (larval stage) PMID:10225996; 3 more
- eIF4E1: eIF4E1<Scim-b> (larval stage) PMID:11290718; eIF4E1<Scim-a> (larval stage) PMID:11290718
- Elys: Elys<5> (embryonic cycle 1, recessive) PMID:29773558; Elys<2> (embryonic cycle 1, recessive) PMID:29773558
- emc: emc<1> (somatic clone) PMID:8562423
- eya: eya<cli-IID> (embryonic stage, male) PMID:16049490
- eyg: eyg<P20MD1> (adult stage, somatic clone) PMID:14702038
- feo: feo<unspecified> (spermatogenesis) PMID:15341744
- Fer1HCH: Fer1HCH<00451> (larval stage) PMID:20628369
- Fer2LCH: Fer2LCH<neo60> (larval stage) PMID:20628369; Fer2LCH<00035> (larval stage) PMID:20628369
- fj: fj<2> PMID:7555705
- flfl: flfl<N42> (larval stage) PMID:19204120; flfl<N42> (larval stage) PMID:38386552
- for: for<R> (larval stage, conditional) PMID:10412985
- ft (fat): ft<8> (larval stage, somatic clone) PMID:16996266
- fzr: fzr<hs.PS> (embryonic cycle 16) PMID:9288747
- fzy: fzy<3> (embryonic stage) PMID:7588612; fzy<1> (embryonic stage) PMID:7588612
- gammaTub23C: γTub23C<PI> (larval stage) PMID:7828594
- GatA (Glutamyl-tRNA amidotransferase, subunit A): GatA<JV87> (larval stage) PMID:16849596; GatA<JR205> (larval stage) PMID:16849596; GatA<JR15> (larval stage) PMID:16849596; 2 more
- Grip91: Grip91<1> (larval stage) PMID:2498166
- Gyc76C: Gyc76C<KG03723> (third instar larval stage, conditional) PMID:32063902
- hd: hd<Ff> (larval stage, somatic clone)
- heix: heix<unspecified> PMID:10471707
- hh: hh<ts2> (larval stage, temperature conditional) PMID:12645928; hh<21> (dominant, larval stage) PMID:12645928
- Hinfp (Histone H4 transcription factor): Hinfp<1> (larval stage) PMID:34620709; Hinfp<B> (larval stage) PMID:34620709; Hinfp<2> (larval stage) PMID:34620709; 3 more
- HnRNP-K: HnRNP-K<v4> (larval stage) PMID:10523673
- hop: hop<Tum> (larval stage) PMID:7729418
- hsk: hsk<1> (dominant, embryonic stage, maternal effect) PMID:8913753
- hts (hu li tai shao): hts<1> (oogenesis, oogenesis) PMID:9281339
- ida: ida<PL17> (third instar larval stage) PMID:16749923
- Ifrd1: Ifrd1<CA07748> (adult stage, conditional) PMID:32768422; Ifrd1<EY11632> (adult stage, conditional) PMID:32768422
- InR: InR<E19> (germline clone, oogenesis) PMID:16099985; InR<ex52.1> (germline clone) PMID:19336466
- Invadolysin: Invadolysin<1> (larval stage) PMID:2498166
- Ipk2: Ipk2<20B> (third instar larval stage) PMID:26647185
- Iswi: Iswi<2> (third instar larval stage) PMID:33980485
- Itpr (Inositol 1,4,5,-trisphosphate receptor): Itpr<1> (larval stage) PMID:9208856
- JR107: JR107<JR107> (larval stage) PMID:16849596
- JR8: JR8<JR8> (larval stage) PMID:16849596
- JV166: JV166<JV166> (larval stage) PMID:16849596
- JV212: JV212<JV212> (larval stage) PMID:16849596
- JV282: JV282<JV282> (larval stage) PMID:16849596
- JV47: JV47<JV47> (larval stage) PMID:16849596
- Kdm5: Kdm5<140> (wandering third instar larval stage) PMID:31862793; Kdm5<140> (third instar larval stage) PMID:29764901
- kis: kis<k04513> (larval stage) PMID:9491068
- l(1)dd10: l(1)dd10<1> (larval stage) PMID:2498166
- l(1)dd11: l(1)dd11<1> (larval stage) PMID:2498166
- l(1)dd3: l(1)dd3<1> (larval stage) PMID:2498166
- l(1)dd9: l(1)dd9<1> (larval stage) PMID:2498166
- l(1)dh2: l(1)dh2<1> (larval stage) PMID:2498166
- l(1)sc: l(1)sc<KK103581> (larval stage) PMID:25501037
- l(2)gl: l(2)gl<4> (larval stage); l(2)gl<4> (somatic clone) PMID:16753569
- l(2)k04102: l(2)k04102<k04102> (larval stage) PMID:9491068
- l(2)k07620: l(2)k07620<k07620> (cell non-autonomous, larval stage) PMID:9491068
- l(3)82Fa: l(3)82Fa<2> (larval stage); l(3)82Fa<4> (larval stage); l(3)82Fa<3> (larval stage); 5 more
- l(3)LVC73: l(3)LVC73<LVC73> (third instar larval stage) PMID:16749923
- l(3)PL13: l(3)PL13<PL13> (third instar larval stage) PMID:16749923
- l(3)SG28: l(3)SG28<1> (larval stage) PMID:2498166
- l(3)SG31: l(3)SG31<1> (larval stage) PMID:2498166
- l(3)SG38: l(3)SG38<1> (larval stage) PMID:2498166
- l(3)SG45: l(3)SG45<1> (larval stage) PMID:2498166
- l(3)SG50: l(3)SG50<1> (larval stage) PMID:2498166
- l(3)SG52: l(3)SG52<1> (larval stage) PMID:2498166
- l(3)SG58: l(3)SG58<1> (larval stage) PMID:2498166
- l(3)SG66: l(3)SG66<1> (larval stage) PMID:2498166
- lgs: lgs<20F> (larval stage, somatic clone) PMID:11955446
- Lis-1 (Lissencephaly-1): Lis-1<G10.14> (oogenesis, oogenesis) PMID:10498683; Lis-1<G10.14> (larval stage, somatic clone) PMID:11056531
- lmgA: lmgA<03424> (somatic clone) PMID:12818174
- Loxl2: Loxl2<MI06311> (adult stage, conditional) PMID:40811058
- lqfR: lqfR<SG62> (larval stage) PMID:2498166
- lwr: lwr<05486> (somatic clone) PMID:12818174
- Mad: Mad<12> (oogenesis, oogenesis) PMID:9695953; Mad<12> (larval stage, somatic clone) PMID:15809036; Mad<9> (oogenesis, oogenesis) PMID:9695953
- mahj: mahj<1> (larval stage) PMID:31170139
- maz: maz<2> (larval stage); maz<1> (larval stage); maz<6> (larval stage); 3 more
- Mcm2 (Minichromosome maintenance 2): Mcm2<rL074> (somatic clone, third instar larval stage) PMID:7622035
- Med: Med<1> (larval stage) PMID:2498166; Med<5> (larval stage) PMID:2498166; Med<26> (oogenesis, oogenesis) PMID:9695953
- Met: Met<27> (prepupal stage) PMID:20181742
- Mgtor: Mgtor<k03905> (somatic clone) PMID:28744001
- milou: milou<k13910> (larval stage) PMID:10225996
- mir-124 (mir-124 stem loop): mir-124<Δ177.w+> (somatic clone, third instar larval stage) PMID:22378639
- mir-34: mir-34<null> (adult stage, semidominant, chemical conditional) PMID:41381577
- mnb: mnb<EY14320> (third instar larval stage) PMID:27510975
- mrn: mrn<1> (larval stage) PMID:17986012; mrn<9> (first instar larval stage) PMID:17986012
- mRpL17: mRpL17<KG06809> (larval stage) PMID:16849596
- mRpL4: mRpL4<k14608> (larval stage) PMID:16849596; mRpL4<k14608> (somatic clone, third instar larval stage) PMID:16326395
- mRpL45: mRpL45<JV28> (larval stage) PMID:16849596
- mtd: mtd<f06038> (adult stage) PMID:23781070
- mTor: mTor<ΔP> (somatic clone, third instar larval stage) PMID:28829944; mTor<2L19> (second instar larval stage) PMID:21346761
- mtSSB: mtSSB<S004613> (larval stage) PMID:11294889
- mus105: mus105<la> (larval stage) PMID:2498166
- Myb (Myb oncogene-like): Myb<MH107> (larval stage) PMID:12032301; Myb<2> PMID:9512517; Myb<1> (pupal stage) PMID:9512517; 1 more
- N: N<55e11> (embryonic stage) PMID:11861476; N<l1N-ts2> (larval stage, conditional) PMID:20813047
- ND-PDSW: ND-PDSW<k10101> (larval stage) PMID:16849596
- neb: neb<24-O> (oogenesis, oogenesis) PMID:9230081
- Nemp: Nemp<RR1> (larval stage, male) PMID:32923640
- Nos: Nos<hs.PK> (larval stage) PMID:10801421
- npr3: npr3<1> (larval stage) PMID:2498166
- omd: omd<348> (larval stage, somatic clone) PMID:31018143
- Orc1: Orc1<KO> PMID:18711130
- Orc2: Orc2<1> (recessive, third instar larval stage) PMID:11290306; Orc2<1> (larval stage) PMID:2498166; Orc2<γ4> PMID:18711130
- Orc3: Orc3<lE344> (third instar larval stage) PMID:10402192; Orc3<vr6.35> (third instar larval stage) PMID:10402192
- Orc6: Orc6<35> (larval stage) PMID:19541634
- path: path<KG06640> (larval stage, somatic clone) PMID:32741363
- pav (pavarotti): pav<M187> (embryonic stage, somatic clone) PMID:8060613; pav<M547> (embryonic stage, somatic clone) PMID:8060613; pav<S093413> (embryonic stage) PMID:9409832; 4 more
- Pc: Pc<3> (embryonic stage) PMID:9651493
- Pdp1: Pdp1<P205> (larval stage) PMID:16313897
- pelo: pelo<1> (oogenesis, oogenesis) PMID:16280348
- Pen: oho31<k14401b> (larval stage) PMID:7790350
- phyl: phyl<2245> (adult stage, somatic clone) PMID:29276156
- Pi4KIIIalpha: Pi4KIIIα<C> (larval stage, somatic clone) PMID:29482721
- pic: pic<5-1> (somatic clone) PMID:19531585; pic<HK-2-3> (larval stage) PMID:31170139; pic<HK-2-3> (larval stage, somatic clone) PMID:31170139; 2 more
- pit: pit<10> (larval stage) PMID:9716523
- Pngl: Pngl<ex18> (adult stage) PMID:35294432
- PolE2: PolE2<LL07627> (larval stage) PMID:24224125
- Polr2A: Polr2A<ts> (somatic clone) PMID:3929014
- ppan: ppan<j6B6> (larval stage) PMID:10359593
- prod: prod<k08810> (larval stage) PMID:9009204
- Prosbeta2: Prosβ2<1> (larval stage) PMID:16648584
- Prosbeta6 (Proteasome beta6 subunit): Prosβ6<1> (larval stage) PMID:16648584
- ptc: ptc<hdl> (larval stage)
- put: put<10460> (somatic clone, third instar larval stage) PMID:8903352; put<10460> (oogenesis, oogenesis) PMID:9695953; put<135> (oogenesis, oogenesis) PMID:9695953
- Pvf2: Pvf2<c06947> (adult stage) PMID:18284659
- Rab5: Rab5<Scim> (larval stage) PMID:11290718
- Raf: Raf<1> (larval stage, somatic clone) PMID:10511556; Raf<1> PMID:8013459; Raf<raf-1> (embryonic stage, somatic clone) PMID:8381718; 1 more
- RanGAP (Ran GTPase activating protein): RanGAP<EP1173> (female, third instar larval stage) PMID:30549175
- Ras85D: Ras85D<EY00505> (third instar larval stage, conditional) PMID:32063902
- Rbf: Rbf<280.GMR> (larval stage) PMID:11880344; Rbf<GMR.PD> (larval stage) PMID:9691043
- Rca1: Rca1<2> (embryonic stage, somatic clone) PMID:17099689; Rca1<2> (embryonic stage) PMID:11782312; Rca1<2> (embryonic stage) PMID:17099689
- rdx: rdx<88Aa-1> (larval stage) PMID:2498166
- RecQ4: RecQ4<14> (larval stage) PMID:19572017; RecQ4<19> (third instar larval stage) PMID:18755177; RecQ4<19>
- Ret: Ret<KO> (adult stage) PMID:28899900
- RfC4: RfC4<e20> (larval stage) PMID:2498166
- Rho1: Rho1<72O> (larval stage, somatic clone) PMID:10719887
- robl: robl<Z> (larval stage) PMID:10402468
- RpL30: RpL30<k00308> (larval stage) PMID:10225996; RpL30<k13307> (larval stage) PMID:10225996; RpL30<k13302> (larval stage) PMID:10225996
- Rx: Rx<10155> (somatic clone, third instar larval stage) PMID:27455861; Rx<10155> (embryonic stage) PMID:27455861; Rx<10155> (P-stage, somatic clone) PMID:27455861
- S(rux)2C: S(rux)2C<1> (third instar larval stage) PMID:9000053; S(rux)2C<2> (third instar larval stage) PMID:9000053; S(rux)2C<3> (third instar larval stage) PMID:9000053
- Sara: Sara<12> (adult stage) PMID:24803650
- Scim12: Scim12<6> (larval stage) PMID:11290718; Scim12<5> (larval stage) PMID:11290718
- Scim24: Scim24<1> (larval stage) PMID:11290718
- Scim25: Scim25<1> (larval stage) PMID:11290718
- scrib: scrib<1> (somatic clone) PMID:16753569
- sim: sim<2> (embryonic stage) PMID:11071757
- sle: sle<057> (pupal stage) PMID:15848394
- slmb: slmb<crd> PMID:10996795
- SMC2: SMC2<jsl2> (second instar larval stage) PMID:16272408
- smid: smid<C161> (larval stage) PMID:9767094
- smo: smo<3> (somatic clone, third instar larval stage) PMID:28829944; smo<D16> (larval stage, somatic clone) PMID:12015606; smo<3> (larval stage, somatic clone) PMID:15809036
- Smox (Smad on X): Smox<F4> (third instar larval stage) PMID:23293296; Smox<MB388> (third instar larval stage) PMID:18171686
- sna (snail): sna<18> (embryonic stage) PMID:10502111; sna<20> (embryonic stage) PMID:10502111
- snRNA:U6atac (small nuclear RNA U6atac): snRNA:U6atac<k01105> (larval stage) PMID:38386552
- Sox100B (Sox100B): Sox100B<del1> (adult stage) PMID:32460025
- spag (spaghetti): spag<k12101> (cell non-autonomous, larval stage) PMID:9491068; spag<1> (somatic clone, third instar larval stage)
- Spc25: Spc25<19B> (larval stage) PMID:17895365; Spc25<mitch-1> (larval stage) PMID:17895365; Spc25<A34-1> (larval stage) PMID:17895365
- spi: spi<SC1> (larval stage, somatic clone) PMID:11257224
- Sps1: Sps1<k11320> (third instar larval stage) PMID:10444382
- Spt5: Spt5<Δ> (larval stage) PMID:39445331
- sqh: sqh<AX3> (adult stage, somatic clone) PMID:11672527; sqh<AX3> (larval stage, somatic clone) PMID:29482721
- Src42A: Src42A<k10108> (adult stage, conditional) PMID:24788409
- srp: srp<3> (embryonic stage) PMID:9012522; srp<2> (embryonic stage) PMID:9012522
- ss: ss<aSc> PMID:9449463
- Sse: Sse<13m> (larval stage) PMID:2498166
- Ssrp: Ssrp<G2947> (larval stage) PMID:38719542
- Stat92E: Stat92E<06346> (embryonic stage, male) PMID:16049490
- stg: stg<2> (larval stage) PMID:10101114; stg<hwy> (larval stage) PMID:10452846; stg<2> PMID:8653793; 13 more
- sti: sti<1> (spermatogenesis) PMID:15371536
- Su(H): Su(H)<del47> (larval stage, somatic clone) PMID:15809036
- svp: svp<1> (embryonic stage) PMID:9637680
- swm: swm<2> (third instar larval stage) PMID:9000053; swm<unspecified> (third instar larval stage) PMID:9000053
- sxc: sxc<7> (adult stage) PMID:35294432
- Tak1: Tak1<2> (embryonic stage 13, conditional) PMID:34233183
- thr: thr<BH9.8> (embryonic cycle 15) PMID:8270646; thr<1> (embryonic cycle 15) PMID:8270646
- tkv: tkv<4> (somatic clone, third instar larval stage) PMID:8903352; tkv<8> (oogenesis, oogenesis) PMID:9695953; tkv<8> (larval stage, somatic clone) PMID:16412615
- tll: tll<l49> (larval stage, somatic clone) PMID:19084514; tll<l49> (embryonic stage) PMID:31271353; tll<l49> (P-stage, somatic clone) PMID:19084514
- trbl: trbl<UAS.cMb> PMID:15581871
- trol: trol<14> (larval stage) PMID:12645928; trol<sd> (third instar larval stage) PMID:7743929; trol<104> (larval stage) PMID:12645928; 7 more
- trx: trx<B11> (larval stage) PMID:15378024; trx<E3> (larval stage) PMID:15378024; trx<JY16> (larval stage) PMID:15378024
- ttk: ttk<unspecified> PMID:12204250
- ttm50: ttm50<Gp99> (larval stage) PMID:17435247
- tud: tud<1> (conditional) PMID:36984780
- Uba1: Uba1<D6> (larval stage, somatic clone) PMID:18045837
- Ubc10: Ubc10<BG00902> (somatic clone) PMID:12818174
- udd: udd<1> (germline clone, progressive) PMID:24436420
- upd2: upd2<Δ> (adult stage) PMID:23038775
- upd3: upd3<Δ> (adult stage) PMID:23038775; upd3<Δ> (adult stage) PMID:40811058; upd3<Δ9> PMID:23110761; 2 more
- vg: vg<null> (larval stage) PMID:14526388
- vig: vig<d65-72> (adult stage) PMID:41144510
- vig2: vig2<PL00470> (adult stage) PMID:41144510; vig2<Gd59-75> (adult stage) PMID:41144510
- wg (wingless): wg<l-17> (embryonic stage) PMID:18606221; wg<l-17> (embryonic stage) PMID:10625542; wg<Act5C.PS> (larval stage) PMID:15707896; 2 more
- wun: wun<CE> (embryonic stage, male, conditional) PMID:16049490
- yki: yki<B5> (larval stage) PMID:34313318

Phenotype: decreased occurrence of cell division
A phenotype that is a decreased occurrence of cell division (GO:0051301). 'cell division' is defined as 'The process resulting in division and partitioning of components of a cell to form more cells; may or may not be accompanied by the physical separation of a cell into distinct, individually membrane-bounded daughter cells.'.
Identifier: FBcv:0006006
Synonyms: reduced occurrence of cell division
Parent terms: is a phenotype
